plasma membrane organization
Homo sapiens, Harmonizome dataset GO Biological Process Annotations 2023

A process that is carried out at the cellular level which results in the assembly, arrangement of constituent parts, or disassembly of the plasma membrane. (Gene Ontology, GO_0007009)

Link: http://amigo.geneontology.org/amigo/term/GO_0007009
Set type: biological process
Association: gene-biological process associations from curated gene annotations
Measurement: association by literature curation

Genes (73):
- SYTL4 (synaptotagmin like 4)
- DEGS1 (delta 4-desaturase, sphingolipid 1)
- CHMP3 (charged multivesicular body protein 3)
- NHERF1 (NHERF family PDZ scaffold protein 1)
- SERP1 (stress associated endoplasmic reticulum protein 1)
- ARV1 (ARV1 fatty acid homeostasis modulator)
- PLSCR5 (phospholipid scramblase family member 5)
- ARL8B (ARF like GTPase 8B)
- PLSCR3 (phospholipid scramblase 3)
- SYT7 (synaptotagmin 7)
- CHMP4C (charged multivesicular body protein 4C)
- PLSCR1 (phospholipid scramblase 1)
- MICALL1 (MICAL like 1)
- TLCD1 (TLC domain containing 1)
- MYH9 (myosin heavy chain 9)
- PLSCR2 (phospholipid scramblase 2)
- SNX33 (sorting nexin 33)
- CAVIN2 (caveolae associated protein 2)
- STX2 (syntaxin 2)
- BIN2 (bridging integrator 2)
- ABCA7 (ATP binding cassette subfamily A member 7)
- BIN3 (bridging integrator 3)
- CHMP2A (charged multivesicular body protein 2A)
- EHD2 (EH domain containing 2)
- OSBPL2 (oxysterol binding protein like 2)
- TLCD2 (TLC domain containing 2)
- ANK3 (ankyrin 3)
- TRIM72 (tripartite motif containing 72)
- PACSIN2 (protein kinase C and casein kinase substrate in neurons 2)
- NSF (N-ethylmaleimide sensitive factor, vesicle fusing ATPase)
- CLN3 (CLN3 lysosomal/endosomal transmembrane protein, battenin)
- CHMP6 (charged multivesicular body protein 6)
- SPTBN1 (spectrin beta, non-erythrocytic 1)
- P2RX7 (purinergic receptor P2X 7)
- CHMP4A (charged multivesicular body protein 4A)
- PACSIN3 (protein kinase C and casein kinase substrate in neurons 3)
- SNX18 (sorting nexin 18)
- A4GALT (alpha 1,4-galactosyltransferase (P1PK blood group))
- LOC101929726
- COL5A1 (collagen type V alpha 1 chain)
- CHMP7 (charged multivesicular body protein 7)
- FLOT1 (flotillin 1)
- VPS4A (vacuolar protein sorting 4 homolog A)
- UGCG (UDP-glucose ceramide glucosyltransferase)
- VPS4B (vacuolar protein sorting 4 homolog B)
- RAB3A (RAB3A, member RAS oncogene family)
- MYOF (myoferlin)
- SNX9 (sorting nexin 9)
- FA2H (fatty acid 2-hydroxylase)
- CHMP5 (charged multivesicular body protein 5)
- BIN1 (bridging integrator 1)
- CR1 (complement C3b/C4b receptor 1 (Knops blood group))
- CXCR4 (C-X-C motif chemokine receptor 4)
- COLEC12 (collectin subfamily member 12)
- ABCD1 (ATP binding cassette subfamily D member 1)
- ANK2 (ankyrin 2)
- CHMP1A (charged multivesicular body protein 1A)
- ABCD2 (ATP binding cassette subfamily D member 2)
- SMPD1 (sphingomyelin phosphodiesterase 1)
- PLSCR4 (phospholipid scramblase 4)
- FNBP1L (formin binding protein 1 like)
- CHMP1B (charged multivesicular body protein 1B)
- ANO6 (anoctamin 6)
- ANXA6 (annexin A6)
- DMKN (dermokine)
- EPB41L3 (erythrocyte membrane protein band 4.1 like 3)
- CHMP2B (charged multivesicular body protein 2B)
- STX4 (syntaxin 4)
- MYMK (myomaker, myoblast fusion factor)
- CAV3 (caveolin 3)
- WHAMM (WASP homolog associated with actin, golgi membranes and microtubules)
- SYT11 (synaptotagmin 11)
- PACSIN1 (protein kinase C and casein kinase substrate in neurons 1)
